GO term: carbohydrate transmembrane transporter activity
Species: Xenopus laevis
Database: Gene Ontology annotations
Description: Enables the transfer of carbohydrate from one side of a membrane to the other.
Identifier: GO:0015144
Parent terms: is a transmembrane transporter activity
Child terms with annotated genes: carbohydrate:monoatomic cation symporter activity (3); sugar transmembrane transporter activity (14)
Aspect: molecular function
Evidence codes: IEA electronic annotation

Genes annotated directly (1):
- tmem144.L (transmembrane protein 144 L homeolog): enables, IEA

Further genes annotated to more specific terms (14):
- fdft1.L (farnesyl-diphosphate farnesyltransferase 1 L homeolog)
- fdft1.S (farnesyl-diphosphate farnesyltransferase 1 S homeolog)
- slc2a11.L (solute carrier family 2 member 11 L homeolog)
- slc2a2.L (solute carrier family 2 member 2 L homeolog)
- slc2a2.S (solute carrier family 2 member 2 S homeolog)
- slc2a4.L (solute carrier family 2 (facilitated glucose transporter), member 4 L homeolog)
- slc2a7.L (solute carrier family 2 member 7 L homeolog)
- slc2a9.L (solute carrier family 2 member 9 L homeolog)
- slc2a9l.L (solute carrier family 2, facilitated glucose transporter member 9 like L homeolog)
- slc2a9l.S (solute carrier family 2, facilitated glucose transporter member 9 like S homeolog)
- slc45a1.L (solute carrier family 45 member 1 L homeolog)
- slc50a1.L (solute carrier family 50 (sugar efflux transporter), member 1 L homeolog)
- slc5a9.L (solute carrier family 5 member 9 L homeolog)
- slc60a2.S (solute carrier family 60 member 2 S homeolog)
